Relations of Homo sapiens NOD1 in curated interaction databases, through Pathway Commons

NOD1 interacts with ATG16L1 (BioGRID) [PMID 19898471, 23300079]; CACYBP (IntAct) [PMID 25036637]; CARD6 (BioGRID/HPRD) [PMID 12775719]; CASP1 (BioGRID/HPRD) [PMID 10329646]; CASP2 (BioGRID/HPRD) [PMID 10329646]; CASP4 (BioGRID/HPRD) [PMID 10329646]; CASP8 (BioGRID/HPRD) [PMID 10329646]; CASP9 (BIND/IntAct/BioGRID/HPRD) [PMID 10329646]; CDC37 (IntAct) [PMID 25036637]; CFLAR (BioGRID) [PMID 10329646]; CFTR (IntAct) [PMID 35156780]; COPS6 (BioGRID) [PMID 17337451]; CRYAA (IntAct) [PMID 32814053]; FKBP5 (IntAct) [PMID 25036637]; FKBPL (IntAct) [PMID 25036637]; GABRB1 (IntAct/BioGRID) [PMID 21988832]; GFAP (IntAct) [PMID 32814053]; GLE1 (IntAct) [PMID 32814053]; GPS1 (BioGRID) [PMID 17337451]; HNF1A (BIND) [PMID 14988562]; HSP90AA1 (IntAct/BioGRID/HPRD) [PMID 16083881, 17420470, 17435760, 25036637]; HSPA1A (IntAct) [PMID 16083881]; HSPA1B (IntAct) [PMID 16083881]; HSPA4 (HPRD) [PMID 16083881]; HSPB8 (IntAct) [PMID 31273097].
NOD1 interacts with HTT (IntAct) [PMID 32814053]; IRGM (BioGRID) [PMID 25891078]; KLK6 (IntAct) [PMID 32814053]; LMNA (IntAct) [PMID 32814053]; MAGED1 (IntAct) [PMID 17353931]; MLF2 (IntAct) [PMID 25036637]; MOV10 (BioGRID) [PMID 22658674]; NLRC4 (BIND/BioGRID) [PMID 15107016]; NLRP1 (HPRD) [PMID 11113115]; NOD2 (BioGRID) [PMID 19898471]; NUDCD3 (IntAct) [PMID 25036637]; OLFM4 (IntAct/DIP) [PMID 20534456]; PAK1 (IntAct) [PMID 32814053]; PPP2R1B (HPRD) [PMID 17540176]; PSMA7 (BioGRID) [PMID 23839082]; PSMD2 (IntAct) [PMID 25036637]; PTGES3 (IntAct) [PMID 25036637]; RIPK2 (BIND/IntAct/DIP/BioGRID/HPRD) [PMID 10329646, 16517750, 17054981, 19667203, 23300079, 29997244]; RNF34 (BioGRID) [PMID 25012219]; RYBP (IntAct) [PMID 34316702]; SHMT2 (BioGRID) [PMID 22658674]; SOX8 (IntAct/BioGRID) [PMID 21988832]; SPRED1 (IntAct) [PMID 32814053]; SUGT1 (IntAct/DIP/BioGRID) [PMID 17420470, 17435760, 23935490, 25036637]; TRAF4 (BioGRID) [PMID 21097508].
NOD1 interacts with UBC (BioGRID) [PMID 23300079]; XIAP (IntAct/DIP/BioGRID) [PMID 19667203].